NONHSAG015406
Homo sapiens, miEAA, NPInter mature

microRNAs (8):
- hsa-miR-154-3p
- hsa-miR-16-1-3p
- hsa-miR-185-3p
- hsa-miR-376a-3p
- hsa-miR-376b-3p
- hsa-miR-4306
- hsa-miR-4644
- hsa-miR-487a-3p
